PMC5228698 F1
Homo sapiens, Enrichr library PFOCR Pathways 2023

Study: PMC5228698
Set type: genes read from a pathway figure of a published paper
Resource: https://pfocr.wikipathways.org/

Genes (314):
ANGPT1, ANGPT2, ANGPT4, APIP, ATF2, ATF4, ATF6B, BAD, BCL2, BCL2L1, BCL2L11, BRCA1, CASP9, CCND1, CCND2, CCND3, CCNE1, CCNE2, CD19, CDC37, CDK2, CDK4, CDK6, CDKN1A, CDKN1B,
CHAD, CHRM1, CHRM2, CHUK, COL1A1, COL1A2, COL2A1, COL4A2, COL4A4, COL6A1, COL6A2, COL6A6, COL9A1, COL9A2, COMP, CREB3, CREB3L1, CREB3L2, CREB3L3, CREB3L4, CREB5, CRTC2, CSF1, CSF1R, CSF3,
CSH1, CSH2, EFNA1, EFNA2, EFNA3, EFNA4, EFNA5, EGF, EGFR, EIF4E, EIF4E1B, EIF4E2, EPHA2, EPO, EPOR, F2R, FASLG, FGF1, FGF10, FGF11, FGF12, FGF13, FGF14, FGF15, FGF16,
FGF17, FGF18, FGF19, FGF2, FGF20, FGF21, FGF22, FGF23, FGF3, FGF4, FGF5, FGF6, FGF7, FGF8, FGF9, FGFR1, FGFR2, FGFR3, FGFR4, FLT1, FLT4, FN1, GH1, GH2, GHR,
GNB1, GNB2, GNB3, GNB4, GNB5, GNG10, GNG11, GNG12, GNG13, GNG2, GNG3, GNG4, GNG5, GNG5-PS, GNG7, GNG8, GNGT1, GNGT2, GRB2, GSK3B, GYS1, GYS2, HGF, HSP90AB1, HSP90B1,
IBSP, IFNA1, IFNA10, IFNA11, IFNA12, IFNA13, IFNA14, IFNA15, IFNA16, IFNA17, IFNA2, IFNA21, IFNA4, IFNA5, IFNA6, IFNA7, IFNA8, IFNA9, IFNAB, IFNAR1, IFNAR2, IFNB1, IGF1, IGF1R, IGH,
IKBKB, IKBKG, IL2, IL2RA, IL2RB, IL2RG, IL3, IL3RA, IL4, IL4R, IL6, IL6R, IL7, IL7R, INS, INS2, INSR, IRS1, ITGA1, ITGA10, ITGA11, ITGA2, ITGA2B, ITGA3, ITGA4,
ITGA5, ITGA6, ITGA7, ITGA8, ITGA9, ITGAV, ITGB1, ITGB3, ITGB4, ITGB5, ITGB6, ITGB7, ITGB8, KDR, KIT, KITLG, KRAS, LAMA1, LAMA2, LAMA3, LAMA4, LAMA5, LAMB1, LAMB2, LAMB3,
LAMB4, LAMC1, LAMC2, LAMC3, LPAR1, LPAR2, LPAR3, LPAR4, LPAR5, LPAR6, MAPK1, MAPK3, MCL1, MDM2, MET, MLST8, MTOR, MYB, MYC, NGF, NGFR, NOS3, NR4A1, NRAS, OSM,
OSMR, PCK1, PCK2, PDGFA, PDGFB, PDGFC, PDGFD, PDGFRA, PDGFRB, PDPK1, PGF, PHLPP1, PHLPP2, PIK3AP1, PIK3CA, PIK3CB, PIK3CD, PIK3R1, PIK3R2, PIK3R3, PIK3R5, PKN1, PKN2, PKN3, PPP2CB,
PPP2R1A, PPP2R1B, PPP2R2A, PPP2R2B, PPP2R2C, PPP2R2D, PPP2R3A, PPP2R3B, PPP2R3C, PPP2R5A, PPP2R5B, PPP2R5C, PPP2R5D, PPP2R5E, PRKAA1, PRKAA2, PRKCA, PRL, PRLR, PTEN, PTK2, RAC1, RBL2, RELA, RELN,
RHEB, RPS2, RPS6, RPS6KB1, RPTOR, RXRA, SOS1, SOS2, SPP1, STK11, SYK, TCL1A, TCL1B, TEK, THBS1, THBS2, THBS3, THBS4, THEM4, TLR2, TLR4, TNC, TNN, TNR, TNXB,
TP53, TSC1, TSC2, VEGFA, VEGFB, VEGFC, VTN, VWF, YWHAE, YWHAG, YWHAH, YWHAQ, YWHAQ-PS3, YWHAZ
